Organism: Homo sapiens
Source: MSigDB 2026.2.Hs, GO biological process

Members (61):
- ANXA1 (annexin A1)
- ARID5A (AT-rich interaction domain 5A)
- ASCL2 (achaete-scute family bHLH transcription factor 2)
- CCL19 (C-C motif chemokine ligand 19)
- CCR2 (C-C motif chemokine receptor 2)
- CD80 (CD80 molecule)
- CRACR2A (calcium release activated channel regulator 2A)
- EBI3 (Epstein-Barr virus induced 3)
- HAVCR2 (hepatitis A virus cellular receptor 2)
- HLA-DRB1 (major histocompatibility complex, class II, DR beta 1)
- HMGB1 (high mobility group box 1)
- IL10 (interleukin 10)
- IL12A (interleukin 12A)
- IL12B (interleukin 12B)
- IL12RB1 (interleukin 12 receptor subunit beta 1)
- IL12RB2 (interleukin 12 receptor subunit beta 2)
- IL18 (interleukin 18)
- IL18BP (interleukin 18 binding protein)
- IL18R1 (interleukin 18 receptor 1)
- IL18RAP (interleukin 18 receptor accessory protein)
- IL1B (interleukin 1 beta)
- IL1R1 (interleukin 1 receptor type 1)
- IL23A (interleukin 23 subunit alpha)
- IL23R (interleukin 23 receptor)
- IL27 (interleukin 27)
- IL27RA (interleukin 27 receptor subunit alpha)
- IL33 (interleukin 33)
- IL33R (interleukin 33 receptor)
- IL6ST (interleukin 6 cytokine family signal transducer)
- JAK3 (Janus kinase 3)
- LEF1 (lymphoid enhancer binding factor 1)
- LGALS9 (galectin 9)
- MTOR (mechanistic target of rapamycin kinase)
- NFKBIZ (NFKB inhibitor zeta)
- NLRP10 (NLR family pyrin domain containing 10)
- PLA2G4A (phospholipase A2 group IVA)
- PSMA1 (proteasome 20S subunit alpha 1)
- PSMA2 (proteasome 20S subunit alpha 2)
- PSMA3 (proteasome 20S subunit alpha 3)
- PSMA4 (proteasome 20S subunit alpha 4)
- PSMA5 (proteasome 20S subunit alpha 5)
- PSMA6 (proteasome 20S subunit alpha 6)
- PSMA7 (proteasome 20S subunit alpha 7)
- PSMB1 (proteasome 20S subunit beta 1)
- PSMB10 (proteasome 20S subunit beta 10)
- PSMB2 (proteasome 20S subunit beta 2)
- PSMB3 (proteasome 20S subunit beta 3)
- PSMB4 (proteasome 20S subunit beta 4)
- PSMB8 (proteasome 20S subunit beta 8)
- PSMB9 (proteasome 20S subunit beta 9)
- SEMA4A (semaphorin 4A)
- SLAMF1 (signaling lymphocytic activation molecule family member 1)
- SLC11A1 (solute carrier family 11 member 1)
- SOCS5 (suppressor of cytokine signaling 5)
- SPN (sialophorin)
- STAT4 (signal transducer and activator of transcription 4)
- TBX21 (T-box transcription factor 21)
- TLR4 (toll like receptor 4)
- TMEM98 (transmembrane protein 98)
- TNFSF4 (TNF superfamily member 4)
- XCL1 (X-C motif chemokine ligand 1)

Set: GOBP_T_HELPER_1_TYPE_IMMUNE_RESPONSE
T-helper 1 type immune response
Exact source: GO:0042088
